Oculocerebrofacial syndrome, Kaufman type
Homo sapiens, Orphanet rare diseases and associated genes

A rare, genetic, syndromic intellectual disability characterized by severe intellectual disability, distinctive craniofacial features and variable multiple congenital anomalies including ocular, brain, urogenital and skeletal abnormalities.

Identifier: ORPHA:2707
Parent terms: is a Syndromic telecanthus; is a Multiple congenital anomalies/dysmorphic syndrome-intellectual disability; is a Genetic multiple congenital anomalies/dysmorphic syndrome-intellectual disability

Associated genes (1):
- UBE3B (ubiquitin protein ligase E3B): disease-causing germline mutation(s) (loss of function), PMID:23687348
